Organism: Mus musculus
Source: Gene Ontology annotations
Aspect: molecular function
Evidence codes: IBA biological aspect of ancestor; IEA electronic annotation; IMP mutant phenotype

Genes annotated directly (4):
- C3ar1: enables, IEA
- C5ar1: enables, IEA
- C5ar2: enables, IEA
- Cr2: enables, IMP PMID:11728339; IEA

Genes annotated directly: enables, IBA (9):
Cmklr1, Fpr-rs3, Fpr-rs4, Fpr-rs6, Fpr-rs7, Fpr1, Fpr2, Fpr3, Gpr33

Further genes annotated to more specific terms (1):
Cr1l

GO term: complement receptor activity
Combining with any component or product of the complement cascade and transmitting the signal from one side of the membrane to the other to initiate a change in cell activity.
Identifier: GO:0004875
Parent terms: is a transmembrane signaling receptor activity; is a immune receptor activity
Child terms with annotated genes: complement component C4b receptor activity (1); complement component C3a receptor activity (1); complement component C3b receptor activity (1); complement component C5a receptor activity (3)
